Organism: Homo sapiens
Source: MSigDB 2026.2.Hs, GO biological process

Members (17):
- S100A9 (S100 calcium binding protein A9)
- INS (insulin)
- INSR (insulin receptor)
- CLEC7A (C-type lectin domain containing 7A)
- LBP (lipopolysaccharide binding protein)
- JCHAIN (joining chain of multimeric IgA and IgM)
- GRN (granulin precursor)
- NOXA1 (NADPH oxidase activator 1)
- CAMK1D (calcium/calmodulin dependent protein kinase ID)
- NCF1 (neutrophil cytosolic factor 1)
- RPS19 (ribosomal protein S19)
- NOXO1 (NADPH oxidase organizer 1)
- RAC2 (Rac family small GTPase 2)
- SLAMF8 (SLAM family member 8)
- IGHA1 (immunoglobulin heavy constant alpha 1)
- IGHA2 (immunoglobulin heavy constant alpha 2 (A2m marker))
- RAC1 (Rac family small GTPase 1)

Gene set: GOBP_REGULATION_OF_RESPIRATORY_BURST
regulation of respiratory burst
Exact source: GO:0060263
